Macrocephaly benign familial
Homo sapiens, Enrichr library Rare Diseases AutoRIF Gene Lists

Set type: genes associated with a disease
Resource: https://amp.pharm.mssm.edu/geneshot/

Genes (16):
- ASPA (aspartoacylase)
- CD34 (CD34 molecule)
- COIL (coilin)
- GFAP (glial fibrillary acidic protein)
- HEPACAM (hepatic and glial cell adhesion molecule)
- KCNQ2 (potassium voltage-gated channel subfamily Q member 2)
- MLC1 (modulator of VRAC current 1)
- NF1 (neurofibromin 1)
- PTEN (phosphatase and tensin homolog)
- SHBG (sex hormone binding globulin)
- SPRED1 (sprouty related EVH1 domain containing 1)
- SUFU (SUFU negative regulator of hedgehog signaling)
- TBC1D7 (TBC1 domain family member 7)
- TEP1 (telomerase associated protein 1)
- TSC1 (TSC complex subunit 1)
- TSC2 (TSC complex subunit 2)
